GO term: porphobilinogen synthase activity
Species: Rattus norvegicus
Database: Gene Ontology annotations
Description: Catalysis of the reaction: 2 5-aminolevulinate = 2 H2O + H+ + porphobilinogen.
Identifier: GO:0004655
Synonyms: aminolevulinate dehydratase activity; delta-aminolevulinic acid dehydratase activity
Parent terms: is a hydro-lyase activity
Aspect: molecular function
Evidence codes: IBA biological aspect of ancestor; IDA direct assay; IEA electronic annotation; ISO sequence orthology; ISS sequence or structural similarity

Genes annotated directly (1):
- Alad (aminolevulinate dehydratase): enables, IDA PMID:19095280; IEA; ISS; IBA; 1 more
